Relations of Homo sapiens SALL1 in curated interaction databases, through Pathway Commons

SALL1 interacts with ADD2 (BioGRID) [PMID 33961781]; ARID3B (BioGRID) [PMID 34795231]; ATRX (BioGRID) [PMID 34780483]; BAZ1B (BioGRID) [PMID 34795231]; BCOR (BioGRID) [PMID 26687479]; CHD3 (BioGRID) [PMID 33961781]; CHD4 (BioGRID) [PMID 33961781]; CIC (BioGRID) [PMID 29844126]; CNOT9 (BioGRID) [PMID 29395067]; CPS1 (BioGRID) [PMID 34795231]; CPSF1 (BioGRID) [PMID 29395067]; CRBN (BioGRID) [PMID 30385546]; CTNNB1 (HPRD) [PMID 15158448]; DACH1 (BioGRID) [PMID 34795231]; DACH2 (BioGRID) [PMID 34795231]; DCLK3 (IntAct) [PMID 29534157]; DCTN2 (BioGRID) [PMID 34079125]; DSN1 (IntAct/BioGRID) [PMID 26186194, 28514442, 33961781]; FEV (IntAct/BioGRID) [PMID 35140242]; FOXA2 (IntAct/BioGRID) [PMID 25609649]; FOXB1 (IntAct/BioGRID) [PMID 25609649]; FOXC1 (IntAct/BioGRID) [PMID 25609649]; FOXC2 (IntAct/BioGRID) [PMID 25609649]; FOXE1 (IntAct/BioGRID) [PMID 25609649]; FOXG1 (IntAct/BioGRID) [PMID 25609649].
SALL1 interacts with FOXJ2 (IntAct/BioGRID) [PMID 25609649]; FOXP1 (BioGRID) [PMID 33961781]; GATA2 (IntAct/BioGRID) [PMID 35140242]; GATA4 (BioGRID) [PMID 35182466]; GATAD2A (BioGRID) [PMID 33961781, 34795231]; GATAD2B (BioGRID) [PMID 33961781, 34795231]; GOLGA2 (BioGRID) [PMID 34079125]; GRHL1 (IntAct) [PMID 35013237]; HDAC1 (BioGRID/HPRD) [PMID 11836251, 33961781, 34709266, 35271311]; HDAC2 (BioGRID/HPRD) [PMID 11836251, 35271311]; HPS1 (IntAct/BioGRID) [PMID 26186194, 28514442, 33961781]; KCNA4 (BioGRID) [PMID 33961781]; LHX3 (IntAct/BioGRID) [PMID 35140242]; MAGEA9 (BioGRID) [PMID 33961781]; MAGEA9B (BioGRID) [PMID 33961781]; MBD2 (BioGRID) [PMID 33961781]; MBD3 (BioGRID) [PMID 33961781]; MCCC1 (BioGRID) [PMID 34795231]; MTA1 (BioGRID) [PMID 33961781, 34795231]; MTA2 (BioGRID) [PMID 33961781, 34795231]; MTA3 (BioGRID) [PMID 33961781]; NANOG (BioGRID) [PMID 26687479]; NFIX (IntAct/BioGRID) [PMID 35140242]; NONO (BioGRID) [PMID 34795231]; NR3C1 (BioGRID) [PMID 31182584].
SALL1 interacts with OSBPL1A (BioGRID) [PMID 33961781]; PAX5 (BioGRID) [PMID 33961781]; PAX6 (IntAct/BioGRID) [PMID 35140242]; PHF21A (BioGRID) [PMID 34709266]; PIAS1 (BioGRID) [PMID 34795231]; POU5F1 (BioGRID) [PMID 26687479]; PPP1R13B (IntAct/BioGRID) [PMID 32296183]; PPP1R9B (BioGRID) [PMID 33961781]; PRDX2 (BioGRID) [PMID 34795231]; RANGAP1 (BioGRID) [PMID 34795231]; RBBP4 (BioGRID) [PMID 33961781, 34795231]; RBBP7 (IntAct/BioGRID) [PMID 26186194, 28514442, 33961781, 34795231]; RCOR1 (BioGRID) [PMID 34709266]; RFPL4B (BioGRID) [PMID 26186194, 33961781]; S100A6 (BioGRID) [PMID 33961781]; S100B (BioGRID) [PMID 33961781]; SALL2 (BioGRID) [PMID 33961781, 34795231]; SALL3 (BioGRID) [PMID 33961781]; SALL4 (BioGRID) [PMID 33961781]; SELENOH (BioGRID) [PMID 33961781]; SLX4 (BioGRID) [PMID 37071664]; SMG7 (BioGRID) [PMID 29395067]; SOX17 (IntAct/BioGRID) [PMID 35140242]; SOX2 (IntAct/BioGRID) [PMID 21532573, 35140242]; SOX7 (IntAct) [PMID 35016035].
SALL1 interacts with SUMO1 (BIND/BioGRID) [PMID 12200128, 34795231]; SUMO2 (BioGRID) [PMID 34795231]; SYNGR2 (BioGRID) [PMID 34795231]; TEAD1 (IntAct/BioGRID) [PMID 35140242]; TEAD2 (IntAct/BioGRID) [PMID 25609649]; TERF1 (BioGRID/HPRD) [PMID 11751684]; TEX19 (BioGRID) [PMID 33961781]; TIMM50 (BioGRID) [PMID 33961781]; TLE3 (BioGRID) [PMID 34795231]; TLX1 (IntAct/BioGRID) [PMID 35140242]; TLX3 (IntAct/BioGRID) [PMID 35140242]; TRAF4 (BioGRID) [PMID 33961781]; UBE2I (BIND/BioGRID/HPRD) [PMID 12200128]; USP7 (IntAct/BioGRID) [PMID 35044719]; VIRMA (BioGRID) [PMID 29507755]; VRTN (BioGRID) [PMID 33961781]; ZNF330 (BioGRID) [PMID 34079125].